Compounds and their targets, Probes & Drugs
Organism: Homo sapiens

PD243587: DBH (biochemical pActivity 4.33)
SKF 102698: DBH (biochemical pActivity 5.92)
Etamicastat: DBH (inhibitor)
nepicastat: DBH (inhibitor; biochemical pActivity 8.0)
Zamicastat: DBH (inhibitor; drug target)
YT47R: DCAF1 (binding agent)
OICR-8268: DCAF1 (binding agent, inhibitor; biochemical pActivity 7.42; cellular pActivity 6.67)
DCAF1 binder 1: DCAF1 (binding agent; biochemical pActivity 7.51); DCAF15 (cellular pActivity 7.51)
DI-82: DCK (biochemical pActivity 7.8; cellular pActivity 8.43)
PD128523: DCK (biochemical pActivity 8.27; cellular pActivity 7.77)
Antitumor agent-152: DCK (cellular pActivity 5.95)
PD005595: DCPS (biochemical pActivity 8.73)
PD005596: DCPS (biochemical pActivity 9.32); CYP2D6 (biochemical pActivity 5.03)
PD216434: DCPS (cellular pActivity 7.06)
D-157495: DCPS (inhibitor; biochemical pActivity 9.27)
ES5: DCTPP1 (biochemical pActivity 6.0)
WAY-382631: DCTPP1 (biochemical pActivity 6.28)
ZINC4511851: DCTPP1 (inhibitor; biochemical pActivity 7.7)
PD232334: DCUN1D1 (biochemical pActivity 5.07); UBE2M (biochemical pActivity 5.07)
WAY-240925: DCUN1D1 (biochemical pActivity 5.52)
PD148023: DCUN1D1 (biochemical pActivity 6.16)
NAcM-OPT: DCUN1D1 (biochemical pActivity 7.12); UBE2M (biochemical pActivity 7.12)
WS-384: DCUN1D1 (biochemical pActivity 7.82); UBE2M (biochemical pActivity 7.82)
DI-591: DCUN1D1 (biochemical pActivity 7.91); UBE2M (biochemical pActivity 7.72)
WS-383: DCUN1D1 (biochemical pActivity 7.96); UBE2M (biochemical pActivity 7.96); KDM1A (biochemical pActivity 6.54)
DI-1859: DCUN1D1 (inhibitor; covalent)
PD193706: DCUN1D1 (inhibitor; covalent)
PD193708: DCUN1D1 (inhibitor; covalent)
PD193712: DCUN1D1 (inhibitor; covalent)
PD194805: DCUN1D1 (inhibitor; covalent)
PD193704: DCUN1D1 (inhibitor; covalent; biochemical pActivity 7.18)
N-omega-allyl-L-arginine: DDAH1 (biochemical pActivity 4.24; cellular pActivity 4.24); NOS1 (inhibitor)
Propenyl-L-NIO (hydrochloride): DDAH1 (biochemical pActivity 4.27; cellular pActivity 4.27)
N-omega-propargyl-L-arginine: DDAH1 (biochemical pActivity 4.51; cellular pActivity 4.51)
N-(4-Carboxyphenyl)maleimide: DDAH1 (biochemical pActivity 4.63)
PD218331: DDAH1 (biochemical pActivity 5.0)
compound 2e [PMID: 19013076]: DDAH1 (inhibitor; biochemical pActivity 5.7; cellular pActivity 5.31); NOS2 (biochemical pActivity 4.22); NOS1 (biochemical pActivity 7.02; cellular pActivity 7.0)
PD194171: DDAH1 (inhibitor; covalent; biochemical pActivity 4.28; cellular pActivity 5.12)
PD195555: DDAH1 (inhibitor; covalent; cellular pActivity 6.72)
PD243641: DDB1 (biochemical pActivity 4.22)
